# serotonergic neuron

Organism: Caenorhabditis elegans
Source: WormBase anatomy annotations
Further genes annotated only to more specific terms: 4179

neuron that uses serotonin as a vesicular neurotransmitter.

Genes expressed here (6):
- bas-1 (Aromatic-L-amino-acid decarboxylase): WBPaper00044984
- cat-1 (Major facilitator superfamily (MFS) profile domain-containing protein): WBPaper00005354
- cat-4 (GTP cyclohydrolase 1): WBPaper00005354; WBPaper00046585
- elc-2 (Elongin-C): WBPaper00041419
- ptps-1 (Putative 6-pyruvoyl tetrahydrobiopterin synthase): partial, WBPaper00046585
- qdpr-1 (Dihydropteridine reductase): WBPaper00046585

Identifier: WBbt:0006837
Parent terms: is a neuron
Child terms with annotated genes: NSM (2179); CA4 (4); CA3 (4); CA2 (4); CA1 (4); RIH (593); VC5 (561); VC4 (738); CP6 (4); CP5 (4); CP4 (1); CP3 (1); CP2 (1); CP1 (1); ADF (1013); AIM (515); HSN (438)
